Organism: Homo sapiens
Source: Enrichr library DepMap WG CRISPR Screens Sanger CellLines 2019
Set type: genes whose CRISPR knockout reduces the fitness of a cancer cell line
Resource: https://depmap.org/

Genes (282):
ACVR2A, ADH5, AGAP6, AK9, AMBN, ANGPTL5, ANP32A, APOBEC4, ARHGEF38, ARPIN-AP3S2, ASH2L, ASNS, ATP5F1B, ATP5MF, BAK1, BDP1, BOLA3, BORA, BRAF, BRD2, BTBD7, C12orf75, C1orf54, CA5A, CASTOR3P,
CCDC82, CCNB1, CCNC, CD58, CD86, CENATAC, CEP192, CEP350, CETN3, CFAP20, CFAP96, CFL1, CHD4, CHPT1, CIMAP3, CIT, CKS2, CMC1, CNTNAP3B, COIL, COX20, CSTF1, CTAG1B, CTDSPL2, CTNNB1,
CTPS1, CYCS, DDX39A, DDX3X, DEFB125, DIS3, DNAJC11, DPCD, DSTN, EIF2B1, EIF4G1, EIF4G2, ELOVL4, EMC1, EMC7, ERCC6-PGBD3, EXOC2, EXOC5, FABP5, FAM133B, FAM177A1, FAM177B, FAM50A, FAR2, FBXO42,
FKBP3, FLNC, FMC1-LUC7L2, FOXP2, FTH1, FTSJ3, G3BP2, GAB2, GABPB1, GAPDH, GART, GCSAML, GLTP, GLUL, GSDMB, GTF2IRD2, GYPE, H2AC18, H2BC18, H2BC21, HGS, HMGB1, HMGN5, HNRNPF, HPF1,
HPR, HSF2, HSF2BP, HSP90B1, HUS1, HUWE1, HYLS1, IFNGR1, IL18, IL9R, INO80B, IPO7, IREB2, ISY1-RAB43, KBTBD2, KCTD9, KDELR3, KDM2A, KRT8, KRTAP12-4, KRTAP5-7, KRTAP5-8, LCE1C, LCE5A, LLPH,
LYRM2, LYRM7, MALL, MIMS1, MIS18BP1, MPHOSPH8, MRPL10, MRPL16, MRPL27, MRPL35, MRPL42, MRPL45, MRPL50, MRPS18A, MT1A, MT1B, MTCH2, MTRF1, MTX2, MYBL2, MYH9, MYOT, NDEL1, NDUFA11, NDUFAB1,
NDUFB10, NDUFS5, NEFM, NEK3, NPEPPS, NRBF2, NXF1, NXT1, OCM2, OGDH, OLA1, ORC5, OTUD4, PA2G4, PAF1, PARL, PCBD1, PCDHA12, PDAP1, PELO, PGBD3, PHF8, PHGR1, PIGH, PIK3CB,
POGLUT2, POLR3G, PPID, PPP1R15B, PPP2R3C, PPP4R2, PRAMEF22, PRAMEF7, PRB1, PSMC5, PTMS, PTP4A1, RAB10, RAB28, RAD9A, RAP1A, RAP1B, RCN1, REDIC1, RGS13, ROMO1, RPL26L1, RPL29, RPL39L, RPRD1A,
SAMD4B, SART1, SASS6, SCAF11, SCAP, SCG3, SCGB1C1, SDHD, SECISBP2, SLC25A38, SLC38A11, SLC7A1, SLC7A5, SMAD4, SMAD6, SNAP23, SOCS5, SPANXA2, SPATA4, SSX1, SSX3, ST13, STAM, STK3, STX4,
SUCLA2, SUCNR1, SUMO1, SUPT4H1, SYNCRIP, TAF13, TAS2R46, TCAF1, TCEAL7, TDP1, TEX9, TIMM23, TLK2, TMEM167A, TMEM230, TMEM258, TMEM92, TMSB4Y, TRIP13, TRIQK, TUBG2, TVP23C, UBA6, UBE2N, UBE3A,
UFC1, UQCRB, UQCRC2, UQCRH, VCX2, VEZF1, VPS35, VPS37A, VPS4B, VTI1B, WAC, WDR46, WFDC9, WRN, YEATS4, YWHAE, YY1, ZFAND1, ZMAT2, ZMAT5, ZNF141, ZNF225, ZNF284, ZNF285, ZNF429,
ZNF486, ZNF705D, ZNF730, ZNF83, ZNF98, ZRSR2, ZSCAN4

Set: LS411N
